microRNA set: dihydropyrimidinase activity (GO:0004157)
Species: Mus musculus
Database: miEAA, GO Annotations indirect mature

microRNAs (9):
mmu-miR-17-5p, mmu-miR-19b-3p, mmu-miR-301b-3p, mmu-miR-3061-3p, mmu-miR-324-3p, mmu-miR-340-5p, mmu-miR-362-5p, mmu-miR-425-5p, mmu-miR-541-5p
